inner ear receptor cell differentiation
Homo sapiens, miEAA, miRPathDB GO Biological process mature

microRNAs (2):
- hsa-miR-296-3p
- hsa-miR-18a-5p
